PTK2 (protein tyrosine kinase 2)
Homo sapiens, KEA3, mentha library

Content: binding partners from mentha

Interacting proteins (131):
- AMPH (amphiphysin)
- ANGPTL4 (angiopoietin like 4)
- APC (APC regulator of Wnt signaling pathway)
- APP (amyloid beta precursor protein)
- ARHGAP26 (Rho GTPase activating protein 26)
- ASAP1 (ArfGAP with SH3 domain, ankyrin repeat and PH domain 1)
- ATG12 (autophagy related 12)
- BBS10 (Bardet-Biedl syndrome 10)
- BCAR1 (BCAR1 scaffold protein, Cas family member)
- BIN1 (bridging integrator 1)
- BMX (BMX non-receptor tyrosine kinase)
- CBL (Cbl proto-oncogene)
- CCNA1 (cyclin A1)
- CCR5 (C-C motif chemokine receptor 5)
- CD36 (CD36 molecule (CD36 blood group))
- CDH5 (cadherin 5)
- CIB1 (calcium and integrin binding 1)
- CRK (CRK proto-oncogene, adaptor protein)
- CRKL (CRK like proto-oncogene, adaptor protein)
- CSK (C-terminal Src kinase)
- CTTN (cortactin)
- CXCR4 (C-X-C motif chemokine receptor 4)
- DAG1 (dystroglycan 1)
- DCC (DCC netrin 1 receptor)
- DDX39A (DExD-box helicase 39A)
- DEF6 (DEF6 guanine nucleotide exchange factor)
- DOCK1 (dedicator of cytokinesis 1)
- DOK4 (docking protein 4)
- DVL1 (dishevelled segment polarity protein 1)
- DVL1P1 (dishevelled segment polarity protein 1 pseudogene 1)
- EEF1G (eukaryotic translation elongation factor 1 gamma)
- EGFR (epidermal growth factor receptor)
- ELAVL1 (ELAV like RNA binding protein 1)
- EPHA2 (EPH receptor A2)
- EPS8L2 (EPS8 signaling adaptor L2)
- ERBB2 (erb-b2 receptor tyrosine kinase 2)
- EZR (ezrin)
- F13A1 (coagulation factor XIII A chain)
- FBP1 (fructose-bisphosphatase 1)
- FGR (FGR proto-oncogene, Src family tyrosine kinase)
- FLT1 (fms related receptor tyrosine kinase 1)
- FYN (FYN proto-oncogene, Src family tyrosine kinase)
- GAPDH (glyceraldehyde-3-phosphate dehydrogenase)
- GIT1 (GIT ArfGAP 1)
- GNB1 (G protein subunit beta 1)
- GNG2 (G protein subunit gamma 2)
- GRB2 (growth factor receptor bound protein 2)
- GRB7 (growth factor receptor bound protein 7)
- GSK3B (glycogen synthase kinase 3 beta)
- GSN (gelsolin)
- HCK (HCK proto-oncogene, Src family tyrosine kinase)
- HES1 (hes family bHLH transcription factor 1)
- HSP90AA1 (heat shock protein 90 alpha family class A member 1)
- HSP90AB1 (heat shock protein 90 alpha family class B member 1)
- IGF1R (insulin like growth factor 1 receptor)
- IQGAP1 (IQ motif containing GTPase activating protein 1)
- IRS1 (insulin receptor substrate 1)
- ITGA4 (integrin subunit alpha 4)
- ITGAV (integrin subunit alpha V)
- ITGB1 (integrin subunit beta 1)
- ITGB3 (integrin subunit beta 3)
- ITGB4 (integrin subunit beta 4)
- ITGB5 (integrin subunit beta 5)
- JAK2 (Janus kinase 2)
- LPXN (leupaxin)
- LYN (LYN proto-oncogene, Src family tyrosine kinase)
- MAPK8IP3 (mitogen-activated protein kinase 8 interacting protein 3)
- MDM2 (MDM2 proto-oncogene)
- NACAD (NAC alpha domain containing)
- NASP (nuclear autoantigenic sperm protein)
- NCK1 (NCK adaptor protein 1)
- NCK2 (NCK adaptor protein 2)
- NEDD9 (neural precursor cell expressed, developmentally down-regulated 9)
- NEO1 (neogenin 1)
- OTUD6B (OTU deubiquitinase 6B)
- PARP1 (poly(ADP-ribose) polymerase 1)
- PDCD6IP (programmed cell death 6 interacting protein)
- PIAS1 (protein inhibitor of activated STAT 1)
- PIK3CA (phosphatidylinositol-4,5-bisphosphate 3-kinase catalytic subunit alpha)
- PIK3R1 (phosphoinositide-3-kinase regulatory subunit 1)
- PIK3R2 (phosphoinositide-3-kinase regulatory subunit 2)
- PIK3R3 (phosphoinositide-3-kinase regulatory subunit 3)
- PKD1 (polycystin 1, transient receptor potential channel interacting)
- PKM (pyruvate kinase M1/2)
- PLCG1 (phospholipase C gamma 1)
- PPP1CA (protein phosphatase 1 catalytic subunit alpha)
- PPP1CB (protein phosphatase 1 catalytic subunit beta)
- PRKG1 (protein kinase cGMP-dependent 1)
- PTAFR (platelet activating factor receptor)
- PTEN (phosphatase and tensin homolog)
- PTK2 (protein tyrosine kinase 2)
- PTPN11 (protein tyrosine phosphatase non-receptor type 11)
- PTPN23 (protein tyrosine phosphatase non-receptor type 23)
- PTPN6 (protein tyrosine phosphatase non-receptor type 6)
- PTRH2 (peptidyl-tRNA hydrolase 2)
- PXN (paxillin)
- RAC1 (Rac family small GTPase 1)
- RB1CC1 (RB1 inducible coiled-coil 1)
- RBSN (rabenosyn, RAB effector)
- RET (ret proto-oncogene)
- RHOU (ras homolog family member U)
- SAE1 (SUMO1 activating enzyme subunit 1)
- SELE (selectin E)
- SERPINB2 (serpin family B member 2)
- SH2D1A (SH2 domain containing 1A)
- SH2D1B (SH2 domain containing 1B)
- SH2D2A (SH2 domain containing 2A)
- SH3KBP1 (SH3 domain containing kinase binding protein 1)
- SHC1 (SHC adaptor protein 1)
- SOCS2 (suppressor of cytokine signaling 2)
- SOCS3 (suppressor of cytokine signaling 3)
- SRC (SRC proto-oncogene, non-receptor tyrosine kinase)
- SRPK1 (SRSF protein kinase 1)
- STAP2 (signal transducing adaptor family member 2)
- STAT1 (signal transducer and activator of transcription 1)
- STAT3 (signal transducer and activator of transcription 3)
- STUB1 (STIP1 homology and U-box containing protein 1)
- SYK (spleen associated tyrosine kinase)
- TGFB1I1 (transforming growth factor beta 1 induced transcript 1)
- TLN1 (talin 1)
- TNS3 (tensin 3)
- TP53 (tumor protein p53)
- TRIM15 (tripartite motif containing 15)
- TRIM72 (tripartite motif containing 72)
- TRIP6 (thyroid hormone receptor interactor 6)
- TSC1 (TSC complex subunit 1)
- TSC2 (TSC complex subunit 2)
- UBE2H (ubiquitin conjugating enzyme E2 H)
- VPS16 (VPS16 core subunit of CORVET and HOPS complexes)
- YES1 (YES proto-oncogene 1, Src family tyrosine kinase)
- ZNF331 (zinc finger protein 331)
